Organism: Mus musculus
Source: miEAA, miRTarBase mature

microRNAs (8):
mmu-miR-377-3p, mmu-miR-362-3p, mmu-miR-329-3p, mmu-miR-466m-3p, mmu-miR-15a-5p, mmu-miR-466o-3p, mmu-miR-466f-3p, mmu-miR-466i-3p

microRNA set: Zfp827
